multiple congenital anomalies-hypotonia-seizures syndrome 4
Caenorhabditis elegans, Alliance of Genome Resources disease annotations

A multiple congenital anomalies-hypotonia-seizures syndrome characterized by onset in the first months of life of refractory seizures and severe global developmental delay that has material basis in homozygous or compound heterozygous mutation in the PIGQ gene on chromosome 16p13.3.

Identifier: DOID:0112213
Synonyms: DEE77; developmental and epileptic encephalopathy 77; early infantile epileptic encephalopathy 77; EIEE77; glycosylphosphatidylinositol biosynthesis defect 19; GPIBD19
Parent terms: is a early infantile epileptic encephalopathy; is a autosomal recessive disease; is a multiple congenital anomalies-hypotonia-seizures syndrome; is a developmental and epileptic encephalopathy; is a Glycosylphosphatidylinositol Deficiency
Evidence codes: IEA electronic annotation

Associated genes (1):
- pigq-1 (PMT_2 domain-containing protein): implicated via orthology, IEA based on PIGQ (Hsa)
